Disease: Macrocephaly-developmental delay syndrome
Species: Homo sapiens
Database: Orphanet rare diseases and associated genes
Description: Macrocephaly-developmental delay syndrome is a rare, intellectual disability syndrome characterized by macrocephaly, mild dysmorphic features (frontal bossing, long face, hooded eye lids with small, downslanting palpebral fissures, broad nasal bridge, and prominent chin), global neurodevelopmental delay, behavioral abnormalities (e.g. anxiety, stereotyped movements) and absence or generalized tonic-clonic seizures. Additional features reported in some patients include craniosynostosis, fifth finger clinodactyly, recurrent pneumonia, and hepatosplenomegaly.
Identifier: ORPHA:397612
Parent terms: is a Multiple congenital anomalies/dysmorphic syndrome-intellectual disability; is a Genetic multiple congenital anomalies/dysmorphic syndrome-intellectual disability

Associated genes (1):
- KPTN (kaptin, actin binding protein): disease-causing germline mutation(s) (loss of function), PMID:24239382
